Gene set: dedd
Organism: Homo sapiens
Source: Harmonizome dataset GeneRIF Biological Term Annotations
Set type: biological term
Association: gene-biological term associations from literature-supported statements describing functions of genes
Measurement: association by literature curation
death effector domain containing. This gene encodes a protein that contains a death effector domain (DED). DED is a protein-protein interaction domain shared by adaptors, regulators and executors of the programmed cell death pathway. Overexpression of this gene was shown to induce weak apoptosis. Upon stimulation, this protein was found to translocate from cytoplasm to nucleus and colocalize with UBTF, a basal factor required for RNA polymerase I transcription, in the nucleolus. At least three transcript variants encoding the same protein have been found for this gene. [provided by RefSeq, Jul 2008] (NCBI Entrez Gene Database, 9191)

Genes (4):
DEDD2, GTF3C3, DEDD, PIK3C3
